Organism: Xenopus tropicalis
Source: Gene Ontology annotations
Aspect: biological process
Evidence codes: IBA biological aspect of ancestor; IEA electronic annotation; ISS sequence or structural similarity

Genes annotated directly (4):
- mustn1 (musculoskeletal, embryonic nuclear protein 1): acts upstream of or within, IEA
- sox5 (SRY-box 5): acts upstream of or within, ISS
- sox6 (SRY-box 6): acts upstream of or within, ISS
- sox9 (SRY-box 9): acts upstream of or within, ISS | involved in, IBA

Genes annotated directly: involved in, IBA (4):
- ccn3 (cellular communication network factor 3)
- runx1 (RUNX family transcription factor 1)
- runx2 (RUNX family transcription factor 2)
- runx3 (RUNX family transcription factor 3)

Further genes annotated to more specific terms (5):
sulf2, sulf1, tsku, ctdspl2, bmpr1b

GO term: chondrocyte differentiation
The process in which a chondroblast acquires specialized structural and/or functional features of a chondrocyte. A chondrocyte is a polymorphic cell that forms cartilage.
Identifier: GO:0002062
Parent terms: is a cell differentiation; part of cartilage development
Child terms with annotated genes: chondrocyte development (6); chondrocyte differentiation involved in endochondral bone morphogenesis (3)
